ZNF771 (zinc finger protein 771)
Homo sapiens, ChEA3 tissue library, hematopoietic

Content: genes co-expressed with the factor in samples of this tissue

Co-expressed genes (300):
CHI3L2, NOX5, DHX57, CIMIP7, RP11-566H16.1, IGLVIV-53, RP11-112L18.1, BX842568.1, PLEKHA3, CDK2AP2P3, OR4C3, OR2A14, AL353997.11, CRISP1, OR12D3, CTD-2020P22.1, PHB1P16, RP11-341D18.6, GTSF1L, LRRC31, OR4C46, PIH1D2, UQCRBP3, TRPV4, OR8J3,
RP11-589M2.1, CDK2AP2P1, RPL5P19, AC140725.8, RP4-604G5.3, RP11-362I1.2, PTGER4P2, RP11-439E19.6, OR4C7P, AC027612.3, TRIM75, USP9YP9, KRT18P8, CGB2, RP11-554D14.1, YME1L1, RP11-234P3.4, RP11-382F24.1, DNAH11, TAF1A, CDK2AP2P2, RP11-75L1.6, RP11-405F3.2, HTR1E, SULT1C2,
LA16C-2F2.5, GPR158, TMED3, KRT17P5, OR1X5P, AC068042.1, OR1S2, HHLA2, SLC26A8, RP11-492D6.3, ZNF20, AP006285.1, AP006285.2, TMPRSS11BNL, TET1P1, MAGI1, ZSCAN4, CIR1P3, RP11-643N23.2, ATP2C2, AC010894.4, PDPK2P, PSAT1P1, RP11-382H24.2, RP11-10E6.1,
KRT18P10, TMEM184A, SLC71A3P, RP11-434D2.11, ANKRD33, GAPDHP54, NXNL2, UGT2B27P, MDH1B, SHISA9, OR1S1, VN1R110P, CNKSR3, L2HGDH, FER1L5, SYT12, ZNF556, RP3-428A13.1, ZFP42, MASP1, KLHL27, MSANTD1, GPR157, GLOD5, HCFC2,
IZUMO1, DYNLL1P7, SPP2, TRAV12-3, P3H1, PTGIR, CABP4, TMC4, AC087650.1, KRT18P67, BEND2, ENSAP2, RP3-521E19.3, PSPH, PNPLA3, KDM4E, AL691477.1, RP11-119H12.4, CA14, LL0XNC01-220B11.1, BCAS4, OFCC1, NSUN5, CLEC3A, ODF2L,
AC002429.5, SPATA2P1, ZNF285, OR51D1, AIRE, ZNF641, DOCK8-AS1, SLC16A10, RP11-310N16.1, MIR9-1HG, UTS2B, ZNF554, ONECUT3, CYP27C1, GSDMA, GSDMC, NLRP2, RENBP, ZNF81, SLCO1C1, TMEM106B, TMEM191C, SRARP, KCNA7, GRIK2,
SCNN1G, HSPE1P4, NUDT22, CH507-210P18.3, HMGB1P1, XKR9, NAA30, GGT5, HAVCR1, MAEA, ARHGAP5, SLC22A9, LHFPL5, RP11-111M22.2, HEMK1, PCDHB13, INTU, GRK1, TOX2, KIF6, GOLGA2P9, MOBP, SLC35E3, NIPA2P1, BAZ2A,
SYTL2, MTCO3P43, EFCAB11, TTLL4, KRR1, TMEM212, ERBB2, ZNF716, ZNF793, AP5S1, FILIP1, ACOT11, DPRXP2, MAP3K15, ADAMTSL3, ZNF12, RPL29P25, KCNJ15, DNAL1, RP11-256G5.1, ZNF486, TTC7B, MPLKIP, PRELID3BP1, DMKN,
TRIM72, C1orf210, POFUT4, ALS2CL, WTIP, RP11-536C10.3, RILPL1, XRCC2, ELOC, KCNH6, SHCBP1L, TACC2, SULT1B1, FGF13, LINC03042, PDE4C, SLC1A6, MYO15A, TERB1, RP1-27O5.3, MTO1, OR4G2P, PROSER3, RXYLT1, ASCL1,
ZNF829, HAMP, IGHVII-30-43, EMP2, TNFRSF9, ZFR2, AC008132.13, VGLL2, SHROOM4, TRMT9B, OR10K2, PABPC1P11, TMEM61, ARHGAP28, STRA6, PAQR8, ITIH5, IFT22, RP11-619A10.1, ZNF382, RP11-425L10.1, GTF2IRD2, SAG, ZBTB8A, RHOJ,
ADCY1, USHBP1, INSL6, LCN15, RBKS, TRIM4, MYOZ3, STPG4, WDR17, RPP14, FBXO15, C6orf132, CACNA1A, LRRC57, ABHD12B, RP11-217O12.1, MIPOL1, SLC13A5, ATP6V0D2, COLEC12, APBA3, RP1-6P5.2, ETFBKMT, PRKY, PRMT8,
SCIN, PPP1R13L, MYORG, SHANK1, ALPK1, HYKK, PDE6A, MIOX, CDH3, SLFN12L, RP11-455G16.1, NEGR1, NUP58P1, TRIM73, ALMS1, ELMOD3, CEP43, SHC4, CHST6, AC004813.1, RP11-529A4.16, TIPE3, KRTAP21-1, RHBG, FAR2P3
